growth hormone receptor activity
Sus scrofa, Gene Ontology annotations

Combining with a growth hormone and transmitting the signal from one side of the membrane to the other to initiate a change in cell activity.

Identifier: GO:0004903
Parent terms: is a cytokine receptor activity
Aspect: molecular function
Evidence codes: IBA biological aspect of ancestor

Genes annotated directly (3):
- GHR (growth hormone receptor): enables, IBA
- A0A8W4FK06: enables, IBA
- LOC100620339 (colony stimulating factor 2 receptor subunit alpha): enables, IBA
